Organism: Homo sapiens
Source: GenCC gene-disease validity submissions

Genes (1):
- SV2A (synaptic vesicle glycoprotein 2A): limited (autosomal recessive, Ambry Genetics); moderate (semidominant, PanelApp Australia) PMID:37985816

Disease: developmental and epileptic encephalopathy 113
Identifier: MONDO:0958330
